# choline transmembrane transporter activity

Organism: Mus musculus
Source: Gene Ontology annotations
Aspect: molecular function
Evidence codes: IBA biological aspect of ancestor; IDA direct assay; IEA electronic annotation; IMP mutant phenotype; ISO sequence orthology; ISS sequence or structural similarity

Enables the transfer of choline from one side of a membrane to the other. Choline (2-hydroxyethyltrimethylammonium) is an amino alcohol that occurs widely in living organisms as a constituent of certain types of phospholipids and in the neurotransmitter acetylcholine.

Genes annotated directly (9):
- Flvcr2 (feline leukemia virus subgroup C cellular receptor 2): enables, IDA (occurs in plasma membrane; occurs in endothelial blood brain barrier; part of transport across blood-brain barrier) PMID:38302740; IDA (occurs in plasma membrane; occurs in endothelial blood brain barrier; part of transport across blood-brain barrier) PMID:38693257; IEA; ISO
- Slc22a1 (solute carrier family 22 (organic cation transporter), member 1): enables, IDA PMID:35469921; IEA; ISO
- Slc22a2 (solute carrier family 22 (organic cation transporter), member 2): enables, ISS; ISO; IEA
- Slc25a48 (solute carrier family 25, member 48): enables, IMP PMID:39111307; ISS; IEA; ISO
- Slc35f4 (solute carrier family 35, member F4): enables, ISS; ISO
- Slc35g3 (solute carrier family 35, member G3): enables, ISO
- Slc44a1 (solute carrier family 44, member 1): enables, IDA PMID:15474312; IMP (occurs in brain) PMID:19519661; ISS; IBA; 1 more
- Slc5a7 (solute carrier family 5 (choline transporter), member 7): enables, IDA PMID:11709061; IMP PMID:15173594; IDA PMID:17196556; ISO; 1 more
- Slc6a8 (solute carrier family 6 (neurotransmitter transporter, creatine), member 8): enables, ISO

Genes annotated directly: enables, ISS; IEA; ISO (8):
Flvcr1, Slc22a3, Slc35f2, Slc35f3, Slc35f5, Slc44a2, Slc44a4, Slc44a5

Identifier: GO:0015220
Synonyms: choline permease activity
Parent terms: is a transmembrane transporter activity
Child terms with annotated genes: choline:sodium symporter activity (1)
